# astrocyte development

Organism: Sus scrofa
Source: Gene Ontology annotations
Aspect: biological process
Evidence codes: IBA biological aspect of ancestor; IEA electronic annotation

The process aimed at the progression of an astrocyte over time, from initial commitment of the cell to a specific fate, to the fully functional differentiated cell. An astrocyte is the most abundant type of glial cell. Astrocytes provide support for neurons and regulate the environment in which they function.

Genes annotated directly (3):
- EIF2B5 (eukaryotic translation initiation factor 2B subunit epsilon): involved in, IEA
- S100A9 (S100 calcium binding protein A9): involved in, IBA
- DLL1 (delta like canonical Notch ligand 1): involved in, IEA

Further genes annotated to more specific terms (9):
AGER, APP, C1QA, C5AR1, CNTF, IFNG, PSEN1, TNFRSF1A, TREM2

Identifier: GO:0014002
Synonyms: astrocyte cell development
Parent terms: is a glial cell development; part of astrocyte differentiation
Child terms with annotated genes: astrocyte activation (9)
